Organism: Homo sapiens
Source: Gene Ontology annotations
Aspect: molecular function
Evidence codes: IBA biological aspect of ancestor; IDA direct assay; IEA electronic annotation

Genes annotated directly (6):
- SOBP (sine oculis binding protein homolog): enables, IEA
- GCNA (germ cell nuclear acidic peptidase): enables, IDA PMID:30914427
- CASP8AP2 (caspase 8 associated protein 2): enables, IDA PMID:23086935
- RNF4 (ring finger protein 4): enables, IDA PMID:35013556
- RNF111 (ring finger protein 111): enables, IDA PMID:23086935; IBA
- SIMC1: enables, IDA PMID:23086935; IBA

GO term: SUMO polymer binding
Binding to a polymer of the small ubiquitin-like protein SUMO.
Identifier: GO:0032184
Synonyms: Smt3 polymer binding
Parent terms: is a SUMO binding
